vesicle membrane
Homo sapiens, Harmonizome dataset GO Cellular Component Annotations 2025

The lipid bilayer surrounding any membrane-bounded vesicle in the cell. (Gene Ontology, GO_0012506)

Link: http://amigo.geneontology.org/amigo/term/GO:0012506
Set type: cellular component
Association: gene-cellular component associations from curated gene annotations
Measurement: association by literature curation

Genes (78):
- ANXA10 (annexin A10)
- AP1S1 (adaptor related protein complex 1 subunit sigma 1)
- TMEM67 (transmembrane protein 67)
- GPER1 (G protein-coupled estrogen receptor 1)
- ACP3 (acid phosphatase 3)
- STK26 (serine/threonine kinase 26)
- PIKFYVE (phosphoinositide kinase, FYVE-type zinc finger containing)
- SLC2A4 (solute carrier family 2 member 4)
- EEF1AKMT4-ECE2 (EEF1AKMT4-ECE2 readthrough)
- AP1M1 (adaptor related protein complex 1 subunit mu 1)
- DGKQ (diacylglycerol kinase theta)
- IYD (iodotyrosine deiodinase)
- BAIAP2L2 (BAR/IMD domain containing adaptor protein 2 like 2)
- TRPM2 (transient receptor potential cation channel subfamily M member 2)
- SLC30A1 (solute carrier family 30 member 1)
- ANXA8L1 (annexin A8 like 1)
- RAB11FIP2 (RAB11 family interacting protein 2)
- ANXA4 (annexin A4)
- C2CD5 (C2 calcium dependent domain containing 5)
- ANXA1 (annexin A1)
- ANXA2 (annexin A2)
- ASPSCR1 (ASPSCR1 tether for SLC2A4, UBX domain containing)
- ANXA9 (annexin A9)
- VAMP5 (vesicle associated membrane protein 5)
- GBP1 (guanylate binding protein 1)
- RAB21 (RAB21, member RAS oncogene family)
- TOR1A (torsin family 1 member A)
- ANXA3 (annexin A3)
- ANXA13 (annexin A13)
- FMN2 (formin 2)
- AP1S3 (adaptor related protein complex 1 subunit sigma 3)
- TMEM184A (transmembrane protein 184A)
- ENTPD7 (ectonucleoside triphosphate diphosphohydrolase 7)
- RAB4A (RAB4A, member RAS oncogene family)
- AP1S2 (adaptor related protein complex 1 subunit sigma 2)
- AP1B1 (adaptor related protein complex 1 subunit beta 1)
- SPIRE1 (spire type actin nucleation factor 1)
- NSG2 (neuronal vesicle trafficking associated 2)
- ANXA7 (annexin A7)
- MYO5B (myosin VB)
- SLC39A13 (solute carrier family 39 member 13)
- SLC28A2 (solute carrier family 28 member 2)
- ANXA11 (annexin A11)
- GAD1 (glutamate decarboxylase 1)
- SH3BP5 (SH3 domain binding protein 5)
- CLCN3 (Cl-/H+ antiporter 3)
- RAB11A (RAB11A, member RAS oncogene family)
- SLC12A2 (solute carrier family 12 member 2)
- DYSF (dysferlin)
- SLC6A4 (solute carrier family 6 member 4)
- AP1G1 (adaptor related protein complex 1 subunit gamma 1)
- ZNRF2 (zinc and ring finger 2)
- SGSM1 (small G protein signaling modulator 1)
- SLC26A6 (solute carrier family 26 member 6)
- AQP5 (aquaporin 5)
- STING1 (stimulator of interferon response cGAMP interactor 1)
- APPL1 (adaptor protein, phosphotyrosine interacting with PH domain and leucine zipper 1)
- ANXA5 (annexin A5)
- TRIM72 (tripartite motif containing 72)
- AQP6 (aquaporin 6)
- ANXA6 (annexin A6)
- MREG (melanoregulin)
- ABCA3 (ATP binding cassette subfamily A member 3)
- AP1M2 (adaptor related protein complex 1 subunit mu 2)
- RALA (RAS like proto-oncogene A)
- LAMP5 (lysosome associated membrane protein 5)
- RAB10 (RAB10, member RAS oncogene family)
- SYNJ1 (synaptojanin 1)
- APPBP2 (amyloid beta precursor protein binding protein 2)
- ARRB1 (arrestin beta 1)
- SLC4A11 (solute carrier family 4 member 11)
- SNX9 (sorting nexin 9)
- GIPC1 (GIPC PDZ domain containing family member 1)
- VOPP1 (VOPP1 WW domain binding protein)
- RIPOR1 (RHO family interacting cell polarization regulator 1)
- SPIRE2 (spire type actin nucleation factor 2)
- SLC75A1 (solute carrier family 75 member 1)
- TRARG1 (trafficking regulator of GLUT4 (SLC2A4) 1 (gene/pseudogene))
